microRNA set: GO0071374 cellular response to parathyroid hormone stimulus
Species: Homo sapiens
Database: miEAA, miRWalk GO mature

microRNAs (17):
hsa-miR-22-3p, hsa-let-7b-5p, hsa-miR-223-3p, hsa-miR-218-5p, hsa-miR-346, hsa-miR-21-5p, hsa-miR-196b-5p, hsa-miR-92a-3p, hsa-miR-744-5p, hsa-let-7c-5p, hsa-miR-148b-3p, hsa-miR-335-5p, hsa-miR-26b-5p, hsa-miR-98-5p, hsa-miR-365a-3p, hsa-miR-331-3p, hsa-miR-204-5p
